MP:0009923 decreased transitional stage T1 B cell number
Mus musculus, Enrichr library MGI Mammalian Phenotype 2017

Set type: genes associated with a phenotype

Genes (9):
- Bcl3 (B cell leukemia/lymphoma 3)
- Mtor (mechanistic target of rapamycin kinase)
- Hax1 (HCLS1 associated X-1)
- Arid3a (AT-rich interaction domain 3A)
- Kdelr1 (KDEL (Lys-Asp-Glu-Leu) endoplasmic reticulum protein retention receptor 1)
- Cd22 (CD22 antigen)
- Spns2 (SPNS lysolipid transporter 2, sphingosine-1-phosphate)
- Syk (spleen tyrosine kinase)
- Atp11c (ATPase, class VI, type 11C)
